Organism: Homo sapiens
Source: miEAA, NPInter mature

microRNAs (6):
- hsa-miR-615-3p
- hsa-miR-455-3p
- hsa-miR-149-3p
- hsa-miR-1265
- hsa-miR-323a-3p
- hsa-miR-30b-3p

microRNA set: TMEM115
